SUPT4H1 (Homo sapiens): relations recorded in MSigDB transcription factor motif sets

SUPT4H1 has its expression controlled by CBFA2T2; CBFA2T3; CEBPA; ETV7; FOXF2; FOXJ1; FOXJ2; HAND1; JUN; MEF2A; RUNX1; TBP; TCF3.